Organism: Homo sapiens
Source: ChEA3 tissue library, upper GI
Content: genes co-expressed with the factor in samples of this tissue

Co-expressed genes (300):
RPSAP73, RP11-589M4.4, ACSBG2, RP4-595K12.2, WFIKKN1, PRSS50, RPL7P18, DDX10P1, RPL21P44, RPL3P8, RP3-340B19.2, RP11-365O16.5, PLPPR1, LRCH2, HMGB1P11, RP11-188I24.1, PTGFR, AL691477.1, RPL23AP41, RP11-793K1.1, CH17-13I23.1, RP11-403P14.1, RPL23AP16, NEK6, IPO8P1,
AC018463.5, CLK3, RAB28P2, RP11-561N12.6, RP1-13D10.3, RP11-8J23.1, RPL23AP24, UBE2NL, RAB28P3, RPL27AP, CCDC188, RP11-745A24.1, ALDOAP1, HNRNPA1P5, RPL23AP73, SLC6A5, LOC102724560, RP11-697N18.1, EMC1, ZNF724, RP11-39C10.1, TIMM9P2, FUT6, RP13-650G11.1, HS3ST5,
EGR2, ZNF736P9Y, LRRC18, TIGD4, HMGB1P8, HSPD1P6, MYO3B, MFSD1P1, TMEM51, RPL37P3, ADGRG4, GS1-111G14.1, ATE1OSP, SPDYE17, RP4-657E11.10, BET1, RP11-731J8.1, WNK3, ETV7, RPS15AP11, RP11-1046B16.1, CCDC141, TAS2R12P, DUSP8, RFTN1,
GMPPB, TRUB1, RORA, CCL25, RNF112, TSBP1, NRBF2, NAGLU, AC241377.1, MAEL, FTH1P23, BTRC, MYL3, RPL17P49, TYRO3, GCK, DCDC2C, KCNRG, PMS2P4, PDE10A, BEND6, AC083899.3, FBXL5, RPRM, CPLX4,
WASF3, C6orf52, TDRD1, ZFR2, AC005300.5, HNRNPA1P23, CBS, TBCCD1, ATE1, SETP21, NUS1P1, TUSC2, TNFRSF10C, RMP64, SNX29, LPAR1, EMID1, NPIPB3, RPL37AP1, IL23R, FOXO6, FOXP3, ICAM3, PBOV1, CNBD1,
SPART, RP11-771F20.1, MT3, COL23A1, PELI3, FOCAD, MPI, FBLL1, AC145141.1, JAKMIP1, KCNIP1, RGR, RP11-307E17.11, SEMA6C, GADL1, KCNMB2, ZNF286B, CR848007.5, CR769776.3, ASB11, ABCA17P, EIF3D, ALAD, MTCP1, LSAMP,
CA10, RP11-526D8.11, GPR63, PTPA, LDHBP1, RBM48, ZNF135, PFAS, MAP1S, OVOS2P, POT1, HSPA14, ZKSCAN8P1, TIPIN, MTND1P9, NSA2, NCKIPSD, GPHRB, TOX2, IL17RD, IL16, GTF2F1, UBXN11, PSMA5, GAB3,
PLSCR2, GPR107, MAPRE3, SLC7A3, CEP162, FMC1-LUC7L2, RP11-449H3.1, COL9A2, VWC2L, CFHR1, MRPL19, FAM193B, PRORSD1P, WDR97, SLC5A7, PPIP5K1, HSP90AB3P, STAU2, PIGV, PPP2CB, CTD-2583A14.10, RP11-543P15.1, BSPRY, CH507-42P11.8, HNRNPA1P6,
SYT2, RPL10AP3, KLRG1, SIAH3, MTND1P8, ZNF45, PMCHL2, BTN3A1, SLC22A17, IFT88, HOMER1, RP11-422P24.9, USF3, STRBP, UNK, RNF19B, GLT1D1, BTBD8, FSTL5, RBM5, SMAD6, PLPP7, LRRC39, CTPS1, PNOC,
YIF1A, RP11-25H11.1, TRIM62, CELSR3, CNTD1, TCTN3, SPDYE8, FOXN2, TMEM161B, PHOX2A, RP11-503N18.5, GUCY1A1, REEP1, RPL21P11, SLC67A2, COMMD7, DHDDS, MCTP1, PARP8, LARP4P, COQ4, CBX3P2, ZNF74, STS, AC093698.1,
NBEAP1, NPIPB15, ANKRD17, RPS26P15, KHDC4, ASTN1, TMEM59L, RAB11A, RC3H1, TRMT5, CEACAM8, ZNF331, CAND2, RWDD4P2, CHIAP2, SYT5, ABHD17A, FAAP100, UBR7, C3orf18, PRDM10, CTSF, HTRA2, HERPUD1, CEP85L,
KCNH2, KY, DLL1, DACT3, DIABLO, RP11-362F19.2, SLC2A7, FTH1P8, CDH13, SLC24A5, RP11-1134I14.2, ATIC, CTD-2165H16.3, KHSRP, TRMT112P3, SAXO5, OR6C1, RPE65, RPS15A, CCM2, SMN2, RPL5P15, MLST8, AC008065.1, STK32C

Transcription factor: MYRFL (myelin regulatory factor like)
